Organism: Homo sapiens
Source: Probes & Drugs

Targets (5):
- TERT (telomerase reverse transcriptase): biochemical pActivity 4.43
- REP: biochemical pActivity 5.42
- XK (X-linked Kx blood group antigen, Kell and VPS13A binding protein): biochemical pActivity 4.38
- TOP1 (DNA topoisomerase I): cellular pActivity 4.35
- COPS5 (COP9 signalosome subunit 5): cellular pActivity 6.17

Compound: ACETYLSHIKONIN
